Organism: Homo sapiens
Source: Probes & Drugs

Targets (14):
- AURKB (aurora kinase B): biochemical pActivity 6.47
- BRD4 (bromodomain containing 4): biochemical pActivity 5.46
- CSNK1A1 (casein kinase 1 alpha 1): biochemical pActivity 6.35
- GSK3B (glycogen synthase kinase 3 beta): biochemical pActivity 5.8
- JAK2 (Janus kinase 2): cellular pActivity 5.96
- MARK3 (microtubule affinity regulating kinase 3): biochemical pActivity 5.66
- PLK1 (polo like kinase 1): biochemical pActivity 7.0
- RPS6KA1 (ribosomal protein S6 kinase A1): inhibitor; biochemical pActivity 7.51; cellular pActivity 8.0
- RPS6KA2 (ribosomal protein S6 kinase A2): inhibitor; biochemical pActivity 7.74
- RPS6KA3 (ribosomal protein S6 kinase A3): inhibitor; biochemical pActivity 7.62; cellular pActivity 8.0
- RPS6KA6 (ribosomal protein S6 kinase A6): inhibitor; biochemical pActivity 7.82
- STK3 (serine/threonine kinase 3): biochemical pActivity 6.07
- VRK1 (VRK serine/threonine kinase 1): cellular pActivity 7.36
- VRK2 (VRK serine/threonine kinase 2): biochemical pActivity 7.55

Compound: BI-D1870
